Gene list: PMC10853543__F4
Species: Homo sapiens
Database: Harmonizome dataset PFOCR Pathway Figure Associations 2024
Description: SOX TFs acts as the hub of signaling pathways in the tumorigenesis (Pathway Figure Optical Character Recognition, )
Study: PMC10853543
Link: https://pfocr.wikipathways.org/figures/PMC10853543__F4.html
Set type: pathway
Association: protein-pathway associations extracted from figures in published literature
Measurement: association by literature curation

Genes (47):
- ALK (ALK receptor tyrosine kinase)
- ASNS (asparagine synthetase (glutamine-hydrolyzing))
- BMF (Bcl2 modifying factor)
- CCL7 (C-C motif chemokine ligand 7)
- CCR1 (C-C motif chemokine receptor 1)
- CDH1 (cadherin 1)
- CDH2 (cadherin 2)
- DHX9 (DExH-box helicase 9)
- DSC3 (desmocollin 3)
- E2F1 (E2F transcription factor 1)
- ETV6 (ETS variant transcription factor 6)
- EZH2 (enhancer of zeste 2 polycomb repressive complex 2 subunit)
- FGF19 (fibroblast growth factor 19)
- FGFBP1 (fibroblast growth factor binding protein 1)
- FGFR4 (fibroblast growth factor receptor 4)
- FLT4 (fms related receptor tyrosine kinase 4)
- FOXQ1 (forkhead box Q1)
- FRS2 (fibroblast growth factor receptor substrate 2)
- GLS (glutaminase)
- GOT2 (glutamic-oxaloacetic transaminase 2)
- GSK3B (glycogen synthase kinase 3 beta)
- HGF (hepatocyte growth factor)
- IGF1 (insulin like growth factor 1)
- IGF2BP2 (insulin like growth factor 2 mRNA binding protein 2)
- IL6R (interleukin 6 receptor)
- ITGA5 (integrin subunit alpha 5)
- JUP (junction plakoglobin)
- MCAM (melanoma cell adhesion molecule)
- MMP7 (matrix metallopeptidase 7)
- MTA1 (metastasis associated 1)
- NLRP3 (NLR family pyrin domain containing 3)
- NUMB (NUMB endocytic adaptor protein)
- PDGFRB (platelet derived growth factor receptor beta)
- PROM1 (prominin 1)
- SMAD2 (SMAD family member 2)
- SOX1 (SRY-box transcription factor 1)
- SOX11 (SRY-box transcription factor 11)
- SOX12 (SRY-box transcription factor 12)
- SOX13 (SRY-box transcription factor 13)
- SOX18 (SRY-box transcription factor 18)
- SOX2 (SRY-box transcription factor 2)
- SOX30 (SRY-box transcription factor 30)
- SOX4 (SRY-box transcription factor 4)
- SOX7 (SRY-box transcription factor 7)
- SOX9 (SRY-box transcription factor 9)
- SRSF1 (serine and arginine rich splicing factor 1)
- TWIST1 (twist family bHLH transcription factor 1)
